Organism: Rattus norvegicus
Source: PathWhiz, Enrichment Map gene sets
Note: members projected from human orthologs

Genes (14):
Gck Agl Ugt2b34l1 Ugp2 Ugdh Gpi Hk2 Gbe1 Gusb Pygl Pgm1 Gys2 Pgm2l1 Amy2

Pathway: Starch and Sucrose Metabolism
Identifier: PW000150
